MDFI
Homo sapiens, miEAA, miRTarBase mature

microRNAs (36):
- hsa-miR-1229-5p
- hsa-miR-1470
- hsa-miR-197-5p
- hsa-miR-204-5p
- hsa-miR-211-5p
- hsa-miR-3127-3p
- hsa-miR-3132
- hsa-miR-335-5p
- hsa-miR-3667-3p
- hsa-miR-3679-3p
- hsa-miR-4270
- hsa-miR-4287
- hsa-miR-4441
- hsa-miR-4469
- hsa-miR-4667-3p
- hsa-miR-4685-3p
- hsa-miR-4751
- hsa-miR-4755-5p
- hsa-miR-4773
- hsa-miR-5006-3p
- hsa-miR-5088-3p
- hsa-miR-623
- hsa-miR-6731-5p
- hsa-miR-6734-3p
- hsa-miR-6753-5p
- hsa-miR-6754-5p
- hsa-miR-6756-3p
- hsa-miR-6756-5p
- hsa-miR-6760-5p
- hsa-miR-6766-5p
- hsa-miR-6769a-5p
- hsa-miR-6769b-5p
- hsa-miR-6826-3p
- hsa-miR-6888-5p
- hsa-miR-7113-5p
- hsa-miR-8085
